asymmetric protein localization involved in cell fate determination
Mus musculus, Gene Ontology annotations

Any process in which a protein is transported to, or maintained in, a specific asymmetric distribution, resulting in the formation of daughter cells of different types.

Identifier: GO:0045167
Synonyms: asymmetric protein localisation involved in cell fate determination; asymmetric protein localization involved in cell fate commitment; asymmetric protein localization resulting in cell fate commitment; cell fate commitment, asymmetric protein localization
Parent terms: is a intracellular protein localization; part of cell fate determination
Aspect: biological process
Evidence codes: IDA direct assay

Genes annotated directly (1):
- Wnt7a (WNT family member 7A): acts upstream of or within, IDA PMID:19497282
